Gene list: abnormal lymph node morphology
Species: Mus musculus (genes given as human orthologs)
Database: Harmonizome dataset MPO Gene-Phenotype Associations
Description: any structural anomaly of the oval or bean shaped bodies located along the lymphatic system that consist of densely packed lymphocytes, lymph fluid and connective tissue, and is the site where acquired immune responses are launched (Mammalian Phenotype Ontology, MP_0002339)
Link: http://www.informatics.jax.org/searches/Phat.cgi?id=MP:0002339
Set type: phenotype
Association: gene-phenotype associations from phenotyping studies of knockout mice
Measurement: association by various assays depending on phenotype

Genes (237):
ALOX15, ANGPTL4, ANK1, ATM, ATP2B4, B3GNT5, BCL2, BCL3, BCL6, BHLHE40, BIRC3, BST2, BTK, CACNB4, CARD11, CBFB, CBL, CCL25, CCR7, CCR9, CCRL2, CD200, CD247, CD37, CD3G,
CD4, CD40, CD40LG, CD74, CDKN1A, CDKN2B, CDKN2C, CEBPB, CEBPE, CHD2, CHST4, CIITA, CISH, CLEC10A, COL10A1, CORO1A, CTLA4, CTNNB1, CTSV, CXCL13, CXCR2, CXCR4, CXCR5, CYLD, CYP27B1,
CYTIP, DCK, DCLRE1C, DEF6, DIAPH1, DOCK2, DSG4, EEF1A2, EFNB2, ESR1, ESR2, F2R, FAS, FASLG, FCGR2B, FLT3, FLT3LG, FOXC2, FOXN1, FOXO3, FOXP3, FPR2, FUT7, FZD9, GALNT1,
GIMAP1-GIMAP5, GPR132, HLA-DQA1, HLA-DQB1, HMOX1, HPGDS, HPRT1, HR, ICOS, ID2, IDS, IFNG, IGHM, IKZF1, IL10RB, IL15, IL15RA, IL2, IL25, IL2RA, IL2RB, IL2RG, IL34, IL36R, IL6ST,
IL7, IL7R, INPP5D, IRF2, IRF4, IRF8, ITGA6, ITGAL, ITGB2, JAK3, KCNE2, KLHL6, KMT2E, LAT, LBR, LCP2, LIPA, LRFN2, LTA, LTB, LTBR, LYN, MAP3K14, MARK2, MCM4,
MEFV, MGAT2, MSMB, MUC2, MYC, NCKAP1L, NEDD9, NFATC2, NFATC3, NFE2L2, NFKB1, NFKB2, NFKBIZ, NKX2-3, NLK, NLRP3, NOD2, NOS2, NPY1R, PBX1, PDCD1LG2, PELI1, PI16, PIK3CD, PIP,
PKP3, PLCD1, PLG, POLB, POU2AF1, PRF1, PRKCD, PRKCH, PRKDC, PSTPIP2, PTEN, PTGER1, PTGS2, PTPN2, PTPN22, PTPRC, PTPRCAP, RAG1, RAG2, RASGRP1, RASSF5, RC3H1, REL, RELB, RGS3,
RIPK1, RNF128, RORC, RRAS2, RRM2B, RUNX1, RUNX3, S1PR3, SATB1, SELL, SGPL1, SH2B3, SH3BP2, SHARPIN, SIT1, SLC29A3, SLC35C1, SMAD3, SNORD50A, SNORD50B, SOCS1, SPHK1, SPTA1, TANK, TBXA2R,
TCIRG1, TGFB1, TK1, TLR4, TNF, TNFRSF11A, TNFRSF13B, TNFRSF1A, TNFSF11, TNFSF12, TNFSF13B, TNFSF15, TNIP1, TNS2, TOM1L2, TOP3B, TOX, TP53, TP63, TRAF1, TRAF2, TRAF3IP2, TRAF6, TRAT1, TREX1,
TRIM21, TXNIP, UNC13D, UNG, VAV1, XRCC5, XRCC6, ZAP70, ZBTB46, ZC3H12A, ZEB1, ZFP36
